PMC6781692 F1
Homo sapiens, Enrichr library PFOCR Pathways 2023

Study: PMC6781692
Set type: genes read from a pathway figure of a published paper
Resource: https://pfocr.wikipathways.org/

Genes (9):
BCL2, GLI1, SNAI1, SUFU, GLI3, SMO, CHSY1, GLI2, SHH
